Disease: advanced sleep phase syndrome 2
Species: Xenopus tropicalis
Database: Alliance of Genome Resources disease annotations
Description: An advanced sleep phase syndrome that has material basis in heterozygous mutation in the CSNK1D gene on chromosome 17q25.
Identifier: DOID:0110012
Synonyms: familial advanced sleep phase syndrome 2; FASPS2
Parent terms: is a advanced sleep phase syndrome
Evidence codes: IEA electronic annotation

Associated genes (1):
- csnk1d (casein kinase 1 delta): implicated via orthology, IEA based on CSNK1D (Hsa)
